Kinase: AMPKA1 (protein kinase AMP-activated catalytic subunit alpha 1)
Species: Homo sapiens
Database: PTMsigDB
Category: kinase substrate sites from in vitro kinase-to-phosphosite screens

Substrates and sites (84):
- ACTB (actin beta): S232
- ACTN4 (actinin alpha 4): T69
- AKAP12 (A-kinase anchoring protein 12): S143
- ALDH16A1 (aldehyde dehydrogenase 16 family member A1): S499
- ANKS1A (ankyrin repeat and sterile alpha motif domain containing 1A): S663
- ANXA5 (annexin A5): T8
- APC (APC regulator of Wnt signaling pathway): S1760
- APEH (acylaminoacyl-peptide hydrolase): S187
- ASMTL (acetylserotonin O-methyltransferase like): T176
- ATP5F1A (ATP synthase F1 subunit alpha): S176; T64
- BAG6 (BAG cochaperone 6): S1114
- BORCS7 (BLOC-1 related complex subunit 7): S45
- C11orf58 (chromosome 11 open reading frame 58): S17
- CAMSAP2 (calmodulin regulated spectrin associated protein family member 2): S437
- CCNYL1 (cyclin Y like 1): S274
- CCT7 (chaperonin containing TCP1 subunit 7): S177
- CDC42EP1 (CDC42 effector protein 1): S343; S192
- CDCA3 (cell division cycle associated 3): S94
- CENPF (centromere protein F): S242
- CLASP1 (cytoplasmic linker associated protein 1): S545
- DAB2IP (DAB2 interacting protein): S554
- DFFA (DNA fragmentation factor subunit alpha): S28
- DMD (dystrophin): S446
- DOCK7 (dedicator of cytokinesis 7): S1392
- DYNC1H1 (dynein cytoplasmic 1 heavy chain 1): S4162
- EIF2S3 (eukaryotic translation initiation factor 2 subunit gamma): S16; T21
- FAM120A (family with sequence similarity 120 member A): S944
- G3BP1 (G3BP stress granule assembly factor 1): S67
- GLRX3 (glutaredoxin 3): S117
- GPS1 (G protein pathway suppressor 1): S479
- HACD3 (3-hydroxyacyl-CoA dehydratase 3): S114
- HDAC7 (histone deacetylase 7): S461
- HELZ (helicase with zinc finger): S1738
- HERC1 (HECT and RLD domain containing E3 ubiquitin protein ligase family member 1): S1514
- HNRNPH1 (heterogeneous nuclear ribonucleoprotein H1): S23
- KDM3B (lysine demethylase 3B): S766
- KDM5C (lysine demethylase 5C): S250
- KIF4A (kinesin family member 4A): S801
- KSR1 (kinase suppressor of ras 1): S269
- LIMD1 (LIM domain containing 1): S667
- MAP3K2 (mitogen-activated protein kinase kinase kinase 2): S239
- MSN (moesin): T465
- MTHFD1 (methylenetetrahydrofolate dehydrogenase, cyclohydrolase and formyltetrahydrofolate synthetase 1): S318
- MTRR (5-methyltetrahydrofolate-homocysteine methyltransferase reductase): S189
- NAMPT (nicotinamide phosphoribosyltransferase): S472
- NCAPD2 (non-SMC condensin I complex subunit D2): S1333
- NCOR2 (nuclear receptor corepressor 2): S67
- NELFE (negative elongation factor complex member E): S139
- NSFL1C (NSFL1 cofactor): T73
- OSBP (oxysterol binding protein): S386
- PDXDC1 (pyridoxal dependent decarboxylase domain containing 1): S631
- PFKP (phosphofructokinase, platelet): S386
- PIKFYVE (phosphoinositide kinase, FYVE-type zinc finger containing): S307
- PLEKHA5 (pleckstrin homology domain containing A5): S302
- PLIN3 (perilipin 3): T204
- PNPLA6 (patatin like domain 6, lysophospholipase): S372
- PPP1R13L (protein phosphatase 1 regulatory subunit 13 like): S102
- PPP2R5A (protein phosphatase 2 regulatory subunit B'alpha): S472
- PPP3CA (protein phosphatase 3 catalytic subunit alpha): S425
- PRKRA (protein activator of interferon induced protein kinase EIF2AK2): S18
- PTGES3 (prostaglandin E synthase 3): S113; S85
- RABEP1 (rabaptin, RAB GTPase binding effector protein 1): S407
- RALGAPA1 (Ral GTPase activating protein catalytic subunit alpha 1): S843
- RBM14 (RNA binding motif protein 14): S520
- RBM7 (RNA binding motif protein 7): S136
- RBMX (RNA binding motif protein X-linked): S317
- RELCH (RAB11 binding and LisH domain, coiled-coil and HEAT repeat containing): S180
- RPRD1A (regulation of nuclear pre-mRNA domain containing 1A): S249
- SHTN1 (shootin 1): S473
- SNX1 (sorting nexin 1): S305
- SNX2 (sorting nexin 2): S119
- TBC1D25 (TBC1 domain family member 25): S506
- TBC1D4 (TBC1 domain family member 4): S588
- TNS1 (tensin 1): S621
- TP53BP2 (tumor protein p53 binding protein 2): S591
- TRIM28 (tripartite motif containing 28): S471
- TUBB (tubulin beta class I): S40
- TXNL1 (thioredoxin like 1): S9
- UBAP2L (ubiquitin associated protein 2 like): S852
- UBE2O (ubiquitin conjugating enzyme E2 O): S115
- UBXN7 (UBX domain protein 7): S280
- USP8 (ubiquitin specific peptidase 8): S718
- UTP14A (UTP14A small subunit processome component): S691
- ZRANB2 (zinc finger RANBP2-type containing 2): S307
